Organism: Homo sapiens
Source: HGNC gene groups

Members (6):
- TOP2B (DNA topoisomerase II beta)
- TOP2A (DNA topoisomerase II alpha)
- TOP1MT (DNA topoisomerase I mitochondrial)
- TOP3B (DNA topoisomerase III beta)
- TOP3A (DNA topoisomerase III alpha)
- TOP1 (DNA topoisomerase I)

Gene group: Topoisomerases (TOP)
Topoisomerases are enzymes that regulate the overwinding or underwinding of DNA. The winding problem of DNA arises due to the intertwined nature of its double-helical structure. During DNA replication and transcription, DNA becomes overwound ahead of a replication fork. If left unabated, this tension would eventually stop the ability of the enzymes involved in these processes to continue down the DNA strand.  In order to prevent and correct these types of topological problems caused by the double helix, topoisomerases bind to either single-stranded or double-stranded DNA and cut the phosphate backbone of the DNA. This intermediate break allows the DNA to be untangled or unwound, and, at the end of these processes, the DNA backbone is resealed again. Since the overall chemical composition and connectivity of the DNA do not change, the tangled and untangled DNAs are chemical isomers, differing only in their global topology, thus their name. Topoisomerases are isomerase enzymes that act on the topology of DNA.   Bacterial topoisomerase and human topoisomerase proceed via the same mechanism for replication and transcription. References: PMID:11395412.
Identifier: HGNC group 1050
